Organism: Schizosaccharomyces pombe
Source: PomBase single-locus phenotype annotations

Genes whose perturbation gives this phenotype (5):
- pka1 (cAMP-dependent protein kinase catalytic subunit Pka1): pka1delta (deletion, Enzyme assay data) PMID:9202173
- atf1 (Atf-CREB family transcription factor Atf1): atf1delta (deletion, Enzyme assay data) PMID:12855726
- tps1 (alpha,alpha-trehalose-phosphate synthase (UDP-forming)): tps1delta (deletion, Enzyme assay data) PMID:9729425
- ntp1 (alpha,alpha-trehalase Ntp1): ntp1-I104A (amino_acid_mutation, Not assayed or wild type, Enzyme assay data) PMID:15965643
- pap1 (DNA-binding transcription factor, oxidative stress-responsive Pap1/Caf3): pap1delta (deletion, Substance quantification) PMID:12855726

Phenotype: normal alpha,alpha-trehalase activity increase during cellular response to salt stress
A molecular function phenotype in which the observed rate of alpha,alpha-trehalase activity increases normally (i.e. as in wild type) as a result of a salt stress.
Identifier: FYPO:0001682
Synonyms: normal increase in trehalase activity in response to salt stress; normal neutral trehalase activity increase during cellular response to salt stress
Parent terms: is a normal alpha,alpha-trehalase activity
